Organism: Homo sapiens
Source: DSigDB
Evidence: ChEMBL activity

Targets (2):
- DRD1 (dopamine receptor D1): Potency 2310.8 nM
- EHMT2 (euchromatic histone lysine methyltransferase 2): Potency 10621.3 nM

Compound: ENOXIMONE
